Organism: Rattus norvegicus
Source: Gene Ontology annotations
Aspect: biological process
Further genes annotated only to more specific terms: 665
Evidence codes: IEA electronic annotation; ISO sequence orthology

Genes annotated directly (2):
- Lamc1 (laminin subunit gamma 1): involved in, ISO
- Septin4 (septin 4): involved in, ISO

Genes annotated directly: involved in, IEA (6):
- Hey1 (hes-related family bHLH transcription factor with YRPW motif 1)
- Hey2 (hes-related family bHLH transcription factor with YRPW motif 2)
- Heyl (hes-related family bHLH transcription factor with YRPW motif-like)
- Pax3 (paired box 3)
- Pax7 (paired box 7)
- Tcap (titin-cap)

Genes annotated directly: acts upstream of or within, ISO (7):
- Gcnt4 (glucosaminyl (N-acetyl) transferase 4)
- Gcnt3 (glucosaminyl (N-acetyl) transferase 3, mucin type)
- Smad4 (SMAD family member 4)
- Gcnt1 (glucosaminyl (N-acetyl) transferase 1)
- Dlg1 (discs large MAGUK scaffold protein 1)
- Hhex (hematopoietically expressed homeobox)
- Nodal (nodal growth differentiation factor)

GO term: tissue morphogenesis
The process in which the anatomical structures of a tissue are generated and organized.
Identifier: GO:0048729
Parent terms: is a anatomical structure morphogenesis; part of tissue development
Child terms with annotated genes: morphogenesis of an epithelium (555); optic vesicle morphogenesis (2); ectodermal digestive tract development (2); floor plate morphogenesis (4); mesoderm morphogenesis (77); muscle tissue morphogenesis (83); cartilage morphogenesis (14); Peyer's patch morphogenesis (2); ganglion morphogenesis (2); renal capsule morphogenesis (1); mesenchyme morphogenesis (56); fibrous ring of heart morphogenesis (1)
